Set: ser166
Species: Homo sapiens
Database: Harmonizome dataset GeneRIF Biological Term Annotations
Set type: biological term
Association: gene-biological term associations from literature-supported statements describing functions of genes
Measurement: association by literature curation

Genes (7):
- PRKACG (protein kinase cAMP-activated catalytic subunit gamma)
- GP1BB (glycoprotein Ib platelet subunit beta)
- IKBKB (inhibitor of nuclear factor kappa B kinase subunit beta)
- MDM2 (MDM2 proto-oncogene)
- VWF (von Willebrand factor)
- GP9 (glycoprotein IX platelet)
- PITPNA (phosphatidylinositol transfer protein alpha)
